regulation of cell wall organization or biogenesis (GO:1903338)
Saccharomyces cerevisiae, YeastEnrichr library GO Biological Process 2018

Set type: genes annotated to a Gene Ontology biological process

Genes (19):
SNG1, SLT2, ROM2, YPK1, PKC1, LRG1, RHO1, MKK1, NCE102, CBK1, RNT1, MSG5, BCK1, SSD1, YPK2, MKK2, AZF1, SAC7, SMI1
